# BIOCARTA_PPARA_PATHWAY

Organism: Rattus norvegicus
Source: MSigDB C2, Enrichment Map gene sets
Note: members projected from human orthologs

Genes (42):
Fabp1, Ncor2, Pik3r1, Prkar1b, Nfkbia, Ppargc1a, Stat5b, Stat5a, Ptgs2, Prkar2b, Nos2, Pik3cg, Mapk3, Prkar2a, Hsd17b4, Prkacb, Ncoa1, Myc, Crebbp, Pdgfa, Dusp1, Prkcb, Rxra, Nr1h3, Sra1,
Ehhadh, Prkca, Mrpl11, Tnf, Hsp90aa1, Lpl, Jun, Ppara, Sp1, Mapk1, Rb1, Rela, Nr0b2, Apoa2, Nrip1, Cited2, Med1
